Organism: Rattus norvegicus
Source: miEAA, miRBase Seed family mature

microRNAs (1):
rno-miR-125a-3p

microRNA set: CAGGUGA
